Organism: Homo sapiens
Source: Harmonizome dataset PFOCR Pathway Figure Associations 2024
Set type: pathway
Association: protein-pathway associations extracted from figures in published literature
Measurement: association by literature curation

Genes (8):
FADD, APAF1, TNF, FAS, TRADD, BAX, BCL2, BID

Gene set: PMC10478980__F4
Process of apoptosis (Pathway Figure Optical Character Recognition, )
Study: PMC10478980
Link: https://pfocr.wikipathways.org/figures/PMC10478980__F4.html
